GO term: osmolarity-sensing monoatomic cation channel activity
Species: Gallus gallus
Database: Gene Ontology annotations
Description: Enables the transmembrane transfer of a monoatomic cation by a channel that opens when a change in the osmolarity occurs in the extracellular space of the cell in which the cation channel resides.
Identifier: GO:1990760
Parent terms: is a osmosensor activity; is a monoatomic cation channel activity; is a gated channel activity
Aspect: molecular function
Evidence codes: IEA electronic annotation; ISS sequence or structural similarity

Genes annotated directly (3):
- PKD2L1 (polycystin 2 like 1, transient receptor potential cation channel): enables, IEA
- TMEM63B (transmembrane protein 63B): enables, ISS; IEA
- TMEM63C (transmembrane protein 63C): enables, IEA
